# PMC3766266-1476-4598-12-70-S2.xlsx-DePreterMcArdleWilzén 34 Up-GeneID

Organism: Homo sapiens
Source: Enrichr library Rummagene signatures
Set type: gene sets mined from supplementary tables of open-access papers
Resource: https://rummagene.com/

Labelled up (291):
A2M ABCA8 ABLIM3 ACACB ADAM23 ADCY3 ADH1A ADH1B ADH1C AHNAK AHNAK2 AHR ANGPTL7 ANK3 ANXA1 ANXA2 ANXA2P2 APOD AQP1 ARHGAP15 ARHGEF10 ASPA ASTN2 ATOSB ATP1A2
ATP2B4 AVPI1 AXL BLVRB BST2 C1R C1S C3 C3AR1 CALCA CAPN3 CAVIN1 CAVIN3 CBX7 CCDC28A CCL2 CCND2 CD151 CD59 CD63 CD74 CD9 CDH19 CEBPD CFH
CFI CLEC3B CLSTN1 CLU COBL COL14A1 COL16A1 COL5A3 COL9A3 COPZ2 COX7A1 CREB3L2 CREM CRH CRISPLD2 CRYAB CSRP1 CTSK CTSO DAB2 DCN DHRS3 DKK3 DUSP3 DYNLT3
ECHDC2 EDNRB EFCAB14 EGFR EMP2 ENDOD1 EPS8 ERBB3 EXOSC10 FADS3 FAM114A1 FAS FAXDC2 FBLN2 FBN1 FBXO2 FGL2 FMO2 FOLR2 FOLR3 FOXO1 FST FSTL3 FXYD1 GABARAPL1
GABARAPL3 GAS7 GBP1 GBP2 GBP3 GFRA3 GGT5 GNG12 GPC3 GPM6B GPX3 GSN GSTK1 HCFC1R1 HEPH HLA-DMA HLA-DRA HLA-DRB1 HLA-DRB3 HLA-DRB4 HLA-DRB5 HMGCL HSPG2 HTATIP2 IFI27
IFI27L1 IFI27L2 IFITM2 IFITM3 IGF1 IGFBP4 IGFBP5 IGFBP6 IGSF1 IL13RA1 IL1R1 INSIG1 ISG15 ITGA6 ITGA7 ITGB4 ITGB8 ITIH5 ITPR3 ITSN1 KANK2 KCTD12 KIAA0513 KLF6 KLF9
LAMA2 LAMB2 LGALS3 LGI1 LMNA LMTK1 LPAR1 LPL LRIG1 LTBP4 LUM MAL MAN2A2 MAP1A MAPKAPK2 MATN2 MBP METRN MIA MICALL2 MICOS10-NBL1 MPZ MT1X MT2A MXRA8
MYL9 MYOF MYOT NAV3 NBL1 NDRG2 NIBAN1 NR2F2 NR4A2 NRN1 NRXN1 NRXN3 OLFML2A OLFML2B OLFML3 OPTN PALLD PAMR1 PCSK5 PDZD2 PEA15 PER1 PER3 PHLDB1 PIK3IP1
PLAAT3 PLAT PLEC PLLP PLOD3 PLP1 PLPP1 PLPP3 PMP2 PMP22 PPT2 PRELP PRSS23 PTGDS PTPRZ1 PXDC1 RAB20 RAB31 RARRES2 RCAN1 RCAN2 RETREG1 RGL1 RHBDF1 RHOC
RHOQ RRAGC S100A10 S100A4 S100A6 S100B SAMHD1 SASH1 SCPEP1 SDC4 SELENOW SELPLG SEMA3B SEMA3G SERINC3 SERPINA3 SERPING1 SFRP4 SH3BGRL3 SLC15A3 SLCO2B1 SNCA SOX10 SPTBN1 SRPX
SRPX2 SSPN ST6GALNAC2 STARD13 STAT6 STOM SYDE1 SYNGR1 SYNM TACC1 TCIM TENT5A TFAP2A TFE3 TFPI TGFBR3 TGOLN2 TIMP3 TMC6 TMEM140 TMEM9B TNFRSF12A TNFRSF1A TNS1 TNXA
TNXB TPP1 TPPP3 TXNIP UGCG VAMP1 VAMP3 VAMP5 VCL VPS13D VWA5A WIPI1 WLS YBX3 ZCCHC24 ZFP36L2

Study: PMC3766266
